# Hidradenocarcinoma

Organism: Homo sapiens
Source: Enrichr library Rare Diseases AutoRIF ARCHS4 Predictions
Set type: genes associated with a disease
Resource: https://amp.pharm.mssm.edu/geneshot/

Genes (200):
TRRAP, MDN1, NCKAP1, BLTP2, LGR4, FAM3D, CDH1, HEPH, SLC26A3, SDCBP2, INAVA, F11R, HUWE1, TCF20, CDC42BPB, KLF5, IRF6, NFE2L1, MYO5B, ARHGEF16, PRR15, ARHGAP35, STK24, HDLBP, TSPAN8,
SP1, HYOU1, ABL1, MISP, EPS8L3, FHIP1A, ZFP91, NET1, AP3D1, TFF3, ACIN1, LYPD8, DAG1, FAM120A, SERINC2, TEAD1, NOP9, LMNB2, CGN, NHSL3, BUB1B, CTNND1, MUC13, GPR107, KRT20,
B3GNT3, ABHD17C, RAD23B, SHROOM3, FCGBP, PRKDC, JPT2, FERMT1, CEP170B, PRR15L, OSBP, TJP2, SNX33, TMEM54, SLC44A4, PPP1R1B, ARHGEF34P, LSR, ALDH18A1, LARP1, LIMA1, ICMT, RANBP2, PSMD3, YAP1,
GTF2IP4, PDIA4, PTPN11, G3BP1, TEAD2, GNG12, CLRN3, MYO1D, ZDHHC5, LRP6, RYK, AMOTL1, CMTM4, CAPN5, HSD11B2, IPO5, HNRNPU, ARHGEF5, GNA11, SLC39A14, SDC1, DOCK1, SEPTIN10, BAIAP2L1, TJP1,
PSME4, SEPHS1, ARHGEF35, GUCY2C, RRBP1, FRAS1, PTPRK, PHGR1, PTPRF, SCNN1A, PRSS8, ESRP2, DNMBP, INCENP, MLEC, RCC2, REG4, FLNB, EPS8L2, ITPR3, ACTN4, SH3D19, MYO1B, MUC3A, ENTPD8,
CDH17, LAD1, LLGL2, ESRP1, PCDH1, TSPAN1, MST1R, RAB25, DSG2, DDX42, GOLM1, SMARCC1, B4GALNT3, USO1, SPTBN1, CNNM4, ZNF664, EPB41L4B, XRCC5, SYNCRIP, CLCA4, GTF3C1, TM9SF3, SUCLG2, CHD4,
DAB2IP, CKAP5, CD2AP, CDC42EP5, CNOT12, MTMR11, DDR1, GTF2I, TRIP12, FABP1, TJP3, NUP205, CANX, CNOT1, UBR4, CLDN7, HEATR1, PLCB3, CTNNA1, IPO7, PRPF8, KTN1, SLC9A3, ELF3, EPCAM,
CBLC, ST6GALNAC1, ARFGEF2, XPO1, ATP8B1, GCN1, WWC2, GPA33, EIF4G1, AFDN, PLS1, SPINT1, ERBB3, FXYD3, ST14, MYH14, EPB41L2, KIAA1671, LGALS4, NXPE4, RALGAPB, EIF3A, FUT3, CDX1, KDM3B
